# nuclear chromosome (GO:0000228)

Organism: Mus musculus
Source: miEAA, GO Annotations indirect mature

microRNAs (47):
- mmu-let-7a-5p
- mmu-miR-1195
- mmu-miR-1199-5p
- mmu-miR-122-5p
- mmu-miR-124-3p
- mmu-miR-128-3p
- mmu-miR-136-5p
- mmu-miR-138-5p
- mmu-miR-1896
- mmu-miR-196a-5p
- mmu-miR-1b-5p
- mmu-miR-24-3p
- mmu-miR-290a-5p
- mmu-miR-292a-5p
- mmu-miR-297b-3p
- mmu-miR-298-5p
- mmu-miR-3082-5p
- mmu-miR-3089-5p
- mmu-miR-3106-5p
- mmu-miR-320-3p
- mmu-miR-329-3p
- mmu-miR-33-5p
- mmu-miR-342-3p
- mmu-miR-362-3p
- mmu-miR-363-5p
- mmu-miR-377-3p
- mmu-miR-451a
- mmu-miR-466a-3p
- mmu-miR-466b-3p
- mmu-miR-466c-3p
- mmu-miR-466d-3p
- mmu-miR-466e-3p
- mmu-miR-466f-3p
- mmu-miR-466i-3p
- mmu-miR-466m-3p
- mmu-miR-466o-3p
- mmu-miR-466p-3p
- mmu-miR-467g
- mmu-miR-5119
- mmu-miR-5135
- mmu-miR-546
- mmu-miR-706
- mmu-miR-709
- mmu-miR-717
- mmu-miR-743a-3p
- mmu-miR-743b-3p
- mmu-miR-9-5p
